Organism: Homo sapiens
Source: Enrichr library huMAP
Set type: proteins that physically interact with the named protein or belong to its complex
Resource: http://proteincomplexes.org/

Genes (14):
- LYAR (Ly1 antibody reactive)
- DKC1 (dyskerin pseudouridine synthase 1)
- IMP3 (IMP U3 small nucleolar ribonucleoprotein 3)
- ZNF771 (zinc finger protein 771)
- LARP7 (La ribonucleoprotein 7, transcriptional regulator)
- PES1 (pescadillo ribosomal biogenesis factor 1)
- ZCCHC3 (zinc finger CCHC-type containing 3)
- RBM28 (RNA binding motif protein 28)
- MYBBP1A (MYB binding protein 1a)
- RPF2 (ribosome production factor 2 homolog)
- TENT4B (terminal nucleotidyltransferase 4B)
- DHX30 (DExH-box helicase 30)
- FYTTD1 (forty-two-three domain containing 1)
- RPS5 (ribosomal protein S5)

Gene set: GZF1
